acetylgalactosaminyltransferase activity
Bos taurus, Gene Ontology annotations

Catalysis of the transfer of an N-acetylgalactosaminyl residue from UDP-N-acetyl-galactosamine to an oligosaccharide.

Identifier: GO:0008376
Synonyms: GalNAc transferase activity
Parent terms: is a UDP-glycosyltransferase activity; is a hexosyltransferase activity
Child terms with annotated genes: polypeptide N-acetylgalactosaminyltransferase activity (18); N-acetyl-beta-glucosaminyl-derivative 4-beta-N-acetylgalactosaminyltransferase activity (2); alpha-1,4-N-acetylgalactosaminyltransferase activity (1); glucuronylgalactosylproteoglycan 4-beta-N-acetylgalactosaminyltransferase activity (2); glucuronosyl-N-acetylgalactosaminyl-proteoglycan 4-beta-N-acetylgalactosaminyltransferase activity (4)
Aspect: molecular function
Evidence codes: IBA biological aspect of ancestor; IEA electronic annotation

Genes annotated directly (2):
- B4GALNT3 (beta-1,4-N-acetyl-galactosaminyltransferase 3): enables, IBA; IEA
- B4GALNT4 (beta-1,4-N-acetyl-galactosaminyltransferase 4): enables, IBA; IEA

Genes annotated directly: enables, IEA (4):
- B3GALNT2 (beta-1,3-N-acetylgalactosaminyltransferase 2)
- B4GALNT2 (beta-1,4-N-acetyl-galactosaminyltransferase 2)
- CSGALNACT1 (chondroitin sulfate N-acetylgalactosaminyltransferase 1)
- CSGALNACT2 (chondroitin sulfate N-acetylgalactosaminyltransferase 2)

Further genes annotated to more specific terms (21):
- CHSY1 (chondroitin sulfate synthase 1)
- CHSY3 (chondroitin sulfate synthase 3)
- EXTL2 (exostosin like glycosyltransferase 2)
- GALNT1 (polypeptide N-acetylgalactosaminyltransferase 1)
- GALNT10 (polypeptide N-acetylgalactosaminyltransferase 10)
- GALNT11 (polypeptide N-acetylgalactosaminyltransferase 11)
- GALNT12 (polypeptide N-acetylgalactosaminyltransferase 12)
- GALNT13 (polypeptide N-acetylgalactosaminyltransferase 13)
- GALNT14 (polypeptide N-acetylgalactosaminyltransferase 14)
- GALNT15 (polypeptide N-acetylgalactosaminyltransferase 15)
- GALNT16 (polypeptide N-acetylgalactosaminyltransferase 16)
- GALNT17 (polypeptide N-acetylgalactosaminyltransferase 17)
- GALNT18 (polypeptide N-acetylgalactosaminyltransferase 18)
- GALNT2 (polypeptide N-acetylgalactosaminyltransferase 2)
- GALNT3 (polypeptide N-acetylgalactosaminyltransferase 3)
- GALNT5 (polypeptide N-acetylgalactosaminyltransferase 5)
- GALNT6 (polypeptide N-acetylgalactosaminyltransferase 6)
- GALNT7 (polypeptide N-acetylgalactosaminyltransferase 7)
- GALNT8 (polypeptide N-acetylgalactosaminyltransferase 8)
- GALNT9 (polypeptide N-acetylgalactosaminyltransferase 9)
- GALNTL6 (polypeptide N-acetylgalactosaminyltransferase like 6)
